E4F1 (E4F transcription factor 1)
Homo sapiens, ChEA3 tissue library, urinary

Content: genes co-expressed with the factor in samples of this tissue

Co-expressed genes (300):
TRMT2A, CEP131, PICK1, AXIN1, CHTF18, BRAT1, RHOT2, TELO2, C1orf159, FAAP100, CSNK1G2, LRRC45, DUS1L, SGSM3, HGS, TEPSIN, TRMT1, CAPN10, KLHL17, ATP13A1, RHBDD3, ACAP3, MTA1, SARS2, STK11,
RECQL4, MIGA2, LZTR1, FBF1, CACTIN, TOP3B, DVL1, CCDC78, EDC4, CENPT, NUBP2, MIIP, SNAPC4, RBM10, THOP1, WDR24, ABHD17A, TYK2, RNF126, CLASRP, TMEM259, TRMU, KATNB1, FBXL19, PRR22,
CNTROB, NPHP4, SPOUT1, RTEL1, PIDD1, RAB40C, BRF1, TIMM44, VARS2, ARMC5, POLRMT, CTB-50L17.10, PNKP, MUS81, ZNF205, PHRF1, TRABD, ZNF316, RFNG, CROCC, TUBGCP6, SYMPK, RELT, RNF166, SSBP4,
FZR1, NCKAP5L, ANKRD13B, TSEN54, DDX56, ZNF335, SGSM2, PIAS4, HEXD, DXO, CPSF1, PPP6R2, POLD1, TEDC1, SNRNP70, HAUS5, TARBP2, AKAP8L, ZBTB17, DHX34, KIF7, CORO7, TAF6L, HMG20B, AGAP3,
CDAN1, ADAMTS13, CFAP119, COQ8B, KRABD3, PAGR1, TP53I13, SCNN1D, ZFPM1, KLHL22, KLC2, TEDC2, ESS2, ZDHHC8, ATG2A, PLEKHM2, POLG, RANBP3, MYBBP1A, TAOK2, ATAD3A, NR2F6, ANAPC2, MCM5, VPS51,
SIX5, SPATA2L, STRN4, GGA1, ALDH16A1, RRP7BP, XRCC3, VPS9D1, ATAD3B, UNK, MPP3, GIGYF1, PPP2R3B, MAMDC4, DUS3L, EME2, PANK4, MAD1L1, PGP, INTS1, DCAF15, HAGHL, SRRT, GOLGA2P7, PPP1R35,
RNF215, TSC2, TMEM161A, EEF1D, REXO1, KIF22, GPS1, CC2D1A, LIG1, EGLN2, DDX54, ADAM11, MED25, U2AF2, SELENOO, NOC4L, RHPN1, ATG4B, TRIM28, XAB2, DHX30, DDX39A, LRRC14, STK11IP, PPP1R12C,
NAT9, UCKL1, OGFR, FBXL6, ZNF74, ZNF512B, NCAPH2, AARS2, TAFAZZIN, GLI4, IRF2BP1, SART1, APBA2, ARFGAP1, CAPN15, CARS2, PTOV1, DEF8, ASPSCR1, INO80E, QRICH2, POMT1, CCDC22, ZBTB48, CRAMP1,
DNASE1L2, RABEP2, PAXX, YJU2B, DHX38, TAF1C, ZMYND19, TSNARE1, SUPT5H, MED24, MXD3, LZTS2, YDJC, SPPL2B, PKD1, STUB1, ZNF787, CTU2, MIB2, SCYL1, MEX3D, HSF1, RPUSD1, GET4, EIF3G,
SCRIB, CBX8, TBL3, DPH7, POLE, ARHGAP39, PCED1A, POLR3E, HDAC10, TROAP, JMJD4, GNB3, MAP2K7, LMF2, RP11-262H14.5, ATXN7L2, ULK1, FBRSL1, TOMM40, NDOR1, RHBDL1, DRG2, GTF3C5, RP11-22B23.1, ADCK2,
RPTOR, TRMT61A, PKN3, ZNF263, NCLN, GRAMD1A, USP20, FAM193B, ZNF668, MAZ, RCE1, LEMD2, FBXO31, AKT1, KLHL25, MAPK8IP3, ZNF446, KRI1, ADAT3, CEP164, CCDC61, MAP2K2, RNF123, SPSB3, PRPF31,
MAPK12, MAN2C1, BAHCC1, ZNF579, COL11A2, CAMKK1, WASH6P, DVL2, MTG1, LONP1, XYLT2, PPAN, PTDSS2, MCRS1, BOP1, DDX49, SIRT6, TBKBP1, ZNF324, ZNF276, ADM5, RCCD1, SF3A2, CCHCR1, AKT2
